SCN1B (Homo sapiens): relations recorded in MSigDB transcription factor motif sets

SCN1B has its expression controlled by TAL1; TCF3; TCF4.